# Nephronophthisis, familial juvenile

Organism: Homo sapiens
Source: Enrichr library DisGeNET
Set type: genes associated with a disease
Resource: https://www.disgenet.org

Genes (15):
- ACE (angiotensin I converting enzyme)
- ANKS6 (ankyrin repeat and sterile alpha motif domain containing 6)
- ANPEP (alanyl aminopeptidase, membrane)
- BCL2 (BCL2 apoptosis regulator)
- GLIS2 (GLIS family zinc finger 2)
- INVS (inversin)
- MAPKBP1 (mitogen-activated protein kinase binding protein 1)
- MLYCD (malonyl-CoA decarboxylase)
- MUC1 (mucin 1, cell surface associated)
- NPHP1 (nephrocystin 1)
- NPHP3 (nephrocystin 3)
- NPHP4 (nephrocystin 4)
- NXPH1 (neurexophilin 1)
- UMOD (uromodulin)
- WDR19 (WD repeat domain 19)
